Organism: Homo sapiens
Source: Harmonizome dataset DGIdb Drug Targets 2026
Set type: drug
Association: protein-drug associations by data aggregation and curation
Measurement: association by data aggregation

Genes (13):
CLCNKA, PLA2G6, CLCNKB, CLCN1, KCNT2, ANO1, GPR35, PLA2G1B, KCNQ1, PTGER2, PTGS2, BAZ2B, CYP1A2

Set: NIFLUMIC ACID
Link: https://dgidb.org/results?searchType=drug&searchTerms=NIFLUMIC ACID
